Organism: Macaca mulatta
Source: Gene Ontology annotations
Aspect: molecular function
Evidence codes: IEA electronic annotation

Genes annotated directly (2):
- GYS1: enables, IEA
- GYS2: enables, IEA

GO term: glycogen synthase activity, transferring glucose-1-phosphate
Catalysis of the reaction: UDP-glucose + (1,4)-alpha-D-glucosyl(n) = UMP + (1,4)-alpha-D-glucosyl(n)-glucose-1-phosphate.
Identifier: GO:0061547
Parent terms: is a transferase activity, transferring phosphorus-containing groups
